TSC22D1 (TSC22 domain family member 1)
Homo sapiens, ChEA3 tissue library, pancreas

Content: genes co-expressed with the factor in samples of this tissue

Co-expressed genes (300):
YWHAH, ZNF385D, ITM2B, SCN1B, ID4, H3P6, CD99, TERF2IP, RP11-65B7.2, SVIP, ATL1, LMO1, APOBEC2, CHST8, CDKN1A, DNAJC12, SAMD11, GABARAPL2, RASD1, STBD1, ARL6IP5, DACH2, UCHL1, EMC3, TZMP1,
SMIM18, GADD45G, TMEM59, TMEM61, PAIP2, PCSK1N, H3-3A, B2M, GCGR, WNT4, PITPNC1, RNASEK, MAPRE2, RAB11A, COX7A1, ARL15, C2CD4B, MXRA7, LDLRAP1, OLIG1, GUCY1B1, TMPRSS6, KLHDC8A, DHRS2, CALM1,
DUSP26, B3GNT8, LRFN2, SIL1, DHRS7, CEBPD, FFAR1, CD63, SSR4, BTG3, ZNF271P, SEC11C, CD72, YPEL5, ADCYAP1, UBE2QL1, CNRIP1, SEPTIN5, INS-IGF2, RP11-599B13.6, ISCU, NLRP1, ANKRD65, ATP6V1G1, PLA2G12A,
LY96, RGS9, PLA1A, RNF11, GABARAP, PKIA, CABP7, KCNA3, SUSD1, GUCY1A1, KIRREL3, CD14, MFSD1, AVP, MYL6, NPM2, OST4, MAN1C1, SOCS1, ATP6V0B, PPP1R1A, GKAP1, LMO2, PCGF5, YPEL2,
GCK, TCEAL3, PEMT, PKIG, MAP1LC3A, SLC17A6, ZFAND6, NAPA, CADM1, TMEM37, GAD2, TCTA, IER3, GNG2, MCHR1, TIMP1, STX1A, VPS37A, CFAP95, CAMK2B, SLC9A9, LDLRAD4, GNAZ, MMRN1, MICU3,
RPL21P122, SCG3, SNCB, DEPP1, AKIRIN2, ARLN, NT5C3A, EIF1B, FFAR4, TMEM108, SNX10, RBP4, SNRPN, SH3BGRL, ELAVL4, MTCL3, RP11-476I15.6, CFC1, SERGEF, SGMS1, CCDC28A, FAM222A, MAGEE2, GP1BB, CNST,
KIFAP3, PNMA1, SERF2, TMEM140, SCAND1, QPCT, TCERG1L, TMEM50A, C1QL1, ACTL6B, CR392000.1, ZC3H7A, KCNK3, MTURN, FAM27B, CYYR1, NDUFA6, FBXL15, GNG11, DYNLRB1, AC000095.12, AC007326.9, CDIP1, CHMP2A, GEMIN8P3,
RTN1, GLCE, MYMK, CCDC92, BEX1, SRSF8, SCGN, NDUFA13, TMEM163, RP11-178C3.1, PPM1A, LRRC24, RP11-545G3.2, TARS3, PRAF2, TMEM176A, SH3BGRL2, PGRMC1, RIT1, RP11-116B19.2, TUBA4A, KIAA0408, C2CD4A, MAP1A, JAKMIP1,
ATP5F1E, TRPC6, HHATL, CALY, OAZ1, TSPAN33, ATP6V1E1, AC006116.27, RAB24, FANCF, BMP5, KLHDC1, RP11-54C4.2, SOCS2, KRT10, KCNK12, EMC7, ID1, RAB26, BEX4, LIMS1, CNP, BORCS7, SHOC2, RNF130,
DNM3, JAM3, UCN3, CD36, MAP1LC3B, TLK1, IL17RB, BSPRY, RRAGA, ZCCHC17, VAMP4, GNG4, STMP1, JAZF1, SYT5, TUBA8, CDKN2D, AIG1, PIP4P2, ARHGEF3, TBCC, SMIM30, SST, CREBL2, RP11-1180F24.1,
NDUFA5, NICOL1, PRKACB, SELENOK, ZCCHC18, NCBP2L, GNAS, GMPR, CRADD, TSPAN2, EVA1A, C11orf58, GAS2, EID1, CYB5R1, MINDY1, TMEM176B, WI2-1896O14.1, TMEM196, NEK1, MRFAP1L1, EIF1, CLDN3, RASSF5, BEX2,
RHOBTB3, UBL5, CRBN, TAMALIN, REEP5, CD200, COX17, AC079150.2, OXT, NR0B1, TAGLN3, CIROZ, ACRBP, LRRTM3, DNLZ, DAD1, DOK6, H2AC6, NPTN, AC018755.16, STON1-GTF2A1L, GALNT8, RBP1, KHDRBS3, KCTD8
